Curated Gene Ontology annotations of one organism
Evidence codes: IDA direct assay

DNA endonuclease activity (molecular function, GO:0004520)
- ago (Protein argonaute): enables, IDA PMID:27035975

Organism: Marinitoga piezophila KA3
